Kinase: CDK2 (cyclin dependent kinase 2)
Organism: Homo sapiens
Source: KEA3, BioGRID 2021 library
Content: binding partners from BioGRID

Interacting proteins (698):
SND1, PCBP1, RBL2, BTBD2, LMBR1L, TPM4, DYNC1H1, LARS1, VIM, PRDX3, KHSRP, EEF2, NCBP2AS2, DBF4, ACTL6A, FOXM1, RPS28, MIF, FH, ATP2A3, UBE2T, CCT3, KAT2A, LTB4R, GDI1,
HK1, NACA2, PRMT1, XRCC5, CAPRIN1, IMPDH2, PGD, EP300, CALR, GMNN, CCND3, NPEPPS, SMC1A, RPL31, PDIA3, CCNB1, FLII, HSP90B1, TCOF1, HMGA1, CYP11B2, MYO6, TP53, TAF7, CNTROB,
MT1E, CREBBP, ASTE1, C2CD5, PA2G4, RPS23, RPS27, MRPL27, CHAF1A, GOT2, CDK5R1, BRCA1, CCNG1, MYL6, MNAT1, SP1, CDK3, BMP2K, PPP1CB, CNBP, PRDX6, GTF2I, ARID4A, RRAS2, SNRPA,
PRDX2, DSTN, DDX5, ARHGDIA, UPF1, CDK13, SSBP1, DDX21, CKS2, CLIC4, STOML1, ROBO1, RRN3, TOP1, RPS17, RPL34, PSMD2, MIDEAS, RPLP2, H1-3, DDX1, CDC6, RPS18, ABLIM1, PDIA4,
GATA3, RPS13, USP7, ORC2, NBN, ID2, H2AC4, SEMG1, POLA1, ACTA1, RPL35, RBM4, TTK, SART3, TRA2A, CYB5R3, UBTF, EEF1G, CCT2, PTP4A3, RPS2, POLD1, CYP2S1, TES, AHNAK,
DAPK3, RPL23A, DCAF11, COQ6, KIF26B, ATP5F1A, LATS2, NCOR2, H1-1, CDK20, PNP, ANXA5, RPL14, VAT1, TMED10, PTBP1, BCL2L1, SIRT2, OAT, HSPE1, SPECC1L, ATP5F1D, LIMCH1, FZR1, TKT,
TAGLN2, SHROOM3, CCNE1, CCT6A, MYO5A, CAPZB, TPM1, ATXN1, HMGB1, HMGN2, CDKN1C, PAFAH1B1, MAPRE2, EIF4A3, CTPS1, CCND1, NEDD8, IPO7, CDK7, LARP7, CEBPA, GARS1, CRABP2, GCN1, CSTA,
TUBB4B, BUB1, YWHAQ, SLC25A3, RACK1, RPL6, RPA1, MATR3, CDC45, TMOD3, HCFC1, PRC1, HIF1AN, MS4A3, SVIL, ACKR4, DCD, SKP1, UBE2M, FAM133B, RPS3A, HNRNPM, RPL3, DHRS1, AKR7A2,
CYCS, PSMB6, PLEC, ACOT7, LIN37, BZW1, AFAP1, PLEKHA4, TOP1MT, TMEM54, VDAC2, RRM1, PSAT1, RPL8, DDX17, RPL10L, PODXL, NTRK1, MCM6, KPNA2, NPAT, NFYB, ILF3, MAPRE1, VDAC1,
UCHL1, IGF2BP3, YWHAG, ARF1, CTSA, VARS1, TXN, VHL, AURKAIP1, ALYREF, CKS1B, SMAD3, MAPT, ORC1, LOC100419906, SMAD2, YARS1, DDX3X, CDK15, ENO2, COPB1, MYO1B, AP1B1, RPL23, RPL18,
RMDN1, PAICS, HRNR, ALDH18A1, VPS35, LGALS7, FBL, IL15RA, CDC5L, TPT1, TP73, VCP, TPM2, DOCK7, TUBB2A, REL, GANAB, SMC4, CCNA1, OGT, SNU13, HSPA8, PGAM5, ATP1A1, RAN,
RB1, EGLN3, MYC, DPYSL2, EPB41, BCL2, H1-5, CASP4, ID3, CCNB3, TUBA1C, E2F4, PTMA, ARPC5L, STMN1, NAA25, XRCC6, DSP, TLN1, CDK6, RBM7, RPS12, RBM3, POLR2A, PRKCH,
PPIB, RPS10, GORASP1, EEF1A1, TRIM28, PGR, ANXA2, HNRNPF, NPDC1, GAPDH, FEN1, RPS14, RPL13, P4HB, EIF2S3, MYH10, PAFAH1B2, MCM3, RPS15A, MTHFD1, TUFM, HNRNPC, PIN1, H2BC3, FLG2,
UBA1, PPM1B, SMC3, CDK16, PSMC5, SNRPE, SARNP, SPTAN1, SAMHD1, MYH9, POLR3H, H4C1, FLNB, SUB1, EXO1, CCNJ, CCNE2, SRRM2, NAP1L1, PHB2, MTRFR, UBE2A, UBE2I, PRKDC, SLBP,
MAP2K5, MFAP1, ARF4, LMO7, PSMD11, APOO, RPL36, CNOT7, DST, H2BC21, S100A6, DTL, LYN, NPM1, IARS1, RNF157, PML, ACP1, RAI14, HBB, DDX39B, VCL, TALDO1, LRWD1, POLL,
SYNCRIP, EEF1D, CDK2AP1, CBY2, CCT8, EIF5A2, PPP2CA, AHCY, HSPA4, DBN1, PRKAR1A, TRIM21, BCLAF1, RHOC, AARS1, SPTBN1, RPL37, CORO1C, EGLN2, BARD1, HNRNPD, RPL28, QARS, IQGAP1, RECQL4,
FKBP4, WDR1, HADHA, CLTC, LYZ, FASN, ANXA1, MDH2, ARPC2, SFPQ, SF3B3, MAP3K5, E2F1, GPI, PLA2G4A, CTNNB1, EPRS1, HSPD1, SMTNL2, PPP1R12A, ARGLU1, PKM, GOLGA2, YWHAZ, PRDX1,
FLNC, CDKN1A, CDC7, CUL4B, NOMO1, MSH2, GLG1, FBXW7, TTN, PSMA6, ALDOC, ING5, CCND2, TPI1, TPP2, INCA1, SET, HSPA5, RPS19, RAB5C, UBE2N, FUBP1, CASP3, TCP1, HNRNPA1,
PHLDA3, TFDP1, H1-0, MYL12B, RPS3, TMOD1, CCT4, CCT7, ILF2, ATP5F1B, GSN, EIF3I, DSC1, CFL1, LIMA1, ATP5MG, NAXD, DNMT1, ASNS, ESYT1, SERPINB9, WDR77, MITF, SSR4, RPL19,
NUMA1, H2AC12, NR2C2, KPRP, WRAP73, ACTB, PPP1CA, ATP5PO, MAGOHB, LRPPRC, ZMYND11, RPL27A, PCED1A, IFITM2, RAD50, SRSF7, PGRMC1, SAP18, ACOT13, HNRNPU, MGMT, RADIL, MCM2, PSMC6, PIH1D1,
MCM4, SMARCA5, KPNB1, S100A8, CCNB2, BCCIP, SYNPO, DEK, CSE1L, EZH2, BRCA2, KAT2B, PDE4D, IDH2, HADHB, HYOU1, CDK2, CDK1, RBM17, KLF10, APOD, SSB, DSG1, RPS21, RPL27,
RAP1GDS1, YWHAE, DPYSL3, HSP90AA1, FSCN1, IDH1, DHX9, SLC25A4, RPS7, BIRC5, FUS, RPS11, MYO18A, EFTUD2, LATS1, THAP11, YWHAH, RPE, PFN1, PSMD8, RBL1, HEXIM1, PGK1, UBE2H, EIF4A1,
HSPA9, ELAVL2, BIRC3, MPRIP, LDHB, RPLP0, CDX2, CDC20, FLNA, LMNA, MRE11, OFD1, NASP, ACTN1, CLIC1, LUZP1, NFYC, HIF1A, PCMT1, ENO1, MYOF, CCT5, CCN3, MYBL2, LNX2,
RAC1, GLB1, RPA2, BRD4, CUL1, CDC25A, KMT2E, ST13, CCP110, SUPT16H, CLTA, SEC23A, RPL22, NFYA, TSC22D1, COG7, PPP1CC, EIF3E, SARS1, GRN, SEC16A, CAND1, MSN, ATIC, PUF60,
SCN5A, SNRPD2, ACTG1, RPL26, VPS39, PNN, HMGB2, PARP10, G3BP2, PCNA, PSMA5, PARP1, UHRF2, RPL30, RPS27A, ATR, GSTP1, PCBP2, EIF3C, CDKN3, RAB15, MARCKS, COPA, COPS5, LDHA,
HDLBP, RPL11, RPL32, COPS6, USP37, CDC25B, IKBKG, EIF3H, CKB, EIF3A, MCM7, DHX15, GNB2, MARCKSL1, ATP5PB, GATA2, CCNH, HNRNPK, SPDYA, ERH, SKP2, RPS24, TUBG1, ARPC1B, MAPK15,
CDT1, UGP2, AZGP1, CRABP1, PPIA, PSMD3, BLTP3B, RCC2, RPS16, PHB1, PDIA6, RPS8, RPS4X, RPL12, RPS20, ALDOA, S100A4, SUMO2, YEATS2, PHGDH, SNRPF, TSPYL2, RPS5, ARF6, YBX3,
CAD, NOP2, SORT1, TARS1, CDKN1B, RPL7, LRRFIP2, DAD1, JUP, CEBPG, TPM3, PSMD9, HSP90AB1, MYO1C, RPS9, RAB11B, CCNA2, ESR1, SERPINH1, CBS, RPL10A, MT-CO2, CDC25C
